autosomal recessive nonsyndromic deafness 93
Mus musculus, Rat Genome Database disease ontology annotations

An autosomal recessive nonsyndromic deafness that has material basis in mutation in the CABP2 gene on chromosome 11q13.

Identifier: DOID:0110537
Synonyms: autosomal recessive deafness 93; AUTOSOMAL RECESSIVE NONSYNDROMIC HEARING LOSS 93; CABP2-RELATED CONDITION; CABP2-RELATED DISORDERS; DFNB93
Parent terms: is a autosomal recessive nonsyndromic deafness
Evidence codes: IAGP association of genotype and phenotype; ISO sequence orthology

Genes annotated directly (1):
- Cabp2 (calcium binding protein 2): IAGP from MouseDO; ISO from OMIM; ISO from ClinVar PMID:24033266
